Organism: Mus musculus
Source: Gene Ontology annotations
Aspect: molecular function
Evidence codes: IBA biological aspect of ancestor; IEA electronic annotation; ISO sequence orthology; ISS sequence or structural similarity; TAS traceable author statement

Genes annotated directly (4):
- Galr3: enables, IEA; ISO; ISS; IBA
- Gal: enables, ISS; IEA; ISO
- Galr2: enables, IEA; ISS; IBA; ISO
- Galr1: enables, TAS PMID:12533601; IEA; ISS; IBA; 1 more

Genes annotated directly: enables, IBA (4):
Rxfp3, Cysltr1, Cysltr2, Rxfp4

GO term: galanin receptor activity
Combining with galanin to initiate a change in cell activity.
Identifier: GO:0004966
Parent terms: is a neuropeptide receptor activity
